# Prostate_Best05_28genes

Organism: Homo sapiens
Source: GeneSigDB
Tissue: Prostate
Study organism: Human
Platform: affy_U133A
Source paper: PMID 16203770, Table31

Table 3. Selected differentially 23expressed genes between androgen-dependent and androgen-independent tumor groups NOTE: For genes where multiple probe sets were identified as differentially expressed  only one probe set was included. Only genes identified previously in the cancer literature are included. Most genes relating to the overrepresented genes ontologies  including genes relating to IL-6  are presented only in Table 4.

Genes (28):
- CCN3 (cellular communication network factor 3)
- CDH11 (cadherin 11)
- COX7C (cytochrome c oxidase subunit 7C)
- COX8A (cytochrome c oxidase subunit 8A)
- DST (dystonin)
- EIF4E2 (eukaryotic translation initiation factor 4E family member 2)
- FN1 (fibronectin 1)
- GADD45B (growth arrest and DNA damage inducible beta)
- GADD45G (growth arrest and DNA damage inducible gamma)
- GREB1 (growth regulating estrogen receptor binding 1)
- KLK2 (kallikrein related peptidase 2)
- KLK3 (kallikrein related peptidase 3)
- LMO2 (LIM domain only 2)
- LPAR2 (lysophosphatidic acid receptor 2)
- MCL1 (MCL1 apoptosis regulator, BCL2 family member)
- MIF (macrophage migration inhibitory factor)
- NDUFA13 (NADH:ubiquinone oxidoreductase subunit A13)
- PECAM1 (platelet and endothelial cell adhesion molecule 1)
- PHB2 (prohibitin 2)
- PRPF19 (pre-mRNA processing factor 19)
- SDC2 (syndecan 2)
- SOD2 (superoxide dismutase 2)
- STAT5B (signal transducer and activator of transcription 5B)
- TACSTD2 (tumor associated calcium signal transducer 2)
- TEK (TEK receptor tyrosine kinase)
- THBS1 (thrombospondin 1)
- TRAF5 (TNF receptor associated factor 5)
- VWF (von Willebrand factor)
